Organism: Rattus norvegicus
Source: Gene Ontology annotations
Aspect: biological process
Evidence codes: IEA electronic annotation; ISO sequence orthology; ISS sequence or structural similarity

Genes annotated directly (1):
- Calhm5 (calcium homeostasis modulator family member 5): involved in, ISS; IEA; ISO

GO term: regulation of artery smooth muscle contraction
Any process that modulates the frequency, rate or extent of artery smooth muscle contraction.
Identifier: GO:1905654
Parent terms: is a regulation of vascular associated smooth muscle contraction
Regulates: regulates artery smooth muscle contraction
